Disease: Weill-Marchesani syndrome 4
Species: Rattus norvegicus
Database: Alliance of Genome Resources disease annotations
Description: A Weill-Marchesani syndrome that has material basis in homozygous mutation in the ADAMTS17 gene on chromosome 15q26.
Identifier: DOID:0061276
Synonyms: ADAMTS17-RELATED CONDITION; ADAMTS17-RELATED DISORDER; WEILL-MARCHESANI 4 SYNDROME, RECESSIVE; Weill-Marchesani-like syndrome; WMS4; WMSL
Parent terms: is a Weill-Marchesani syndrome; is a autosomal recessive disease
Evidence codes: IEA electronic annotation

Associated genes (1):
- Adamts17 (ADAM metallopeptidase with thrombospondin type 1 motif, 17): implicated via orthology, IEA based on ADAMTS17 (Hsa)
